Disease: Charcot-Marie-Tooth disease, axonal, type 2EE
Species: Homo sapiens
Database: GenCC gene-disease validity submissions
Identifier: MONDO:0032728

Genes (1):
- MPV17 (mitochondrial inner membrane protein MPV17): strong (autosomal recessive, Labcorp Genetics (formerly Invitae)) PMID:26437932 PMID:30298599; strong (autosomal recessive, PanelApp Australia) PMID:22508010 PMID:26437932
